microRNA set: pantothenate transmembrane transport (GO:0015887)
Species: Homo sapiens
Database: miEAA, GO Annotations indirect mature

microRNAs (43):
- hsa-let-7a-5p
- hsa-let-7b-5p
- hsa-let-7c-5p
- hsa-let-7d-5p
- hsa-let-7e-5p
- hsa-let-7f-5p
- hsa-let-7g-5p
- hsa-let-7i-5p
- hsa-miR-1252-3p
- hsa-miR-1294
- hsa-miR-139-3p
- hsa-miR-24-3p
- hsa-miR-27b-3p
- hsa-miR-3138
- hsa-miR-3148
- hsa-miR-3184-5p
- hsa-miR-3529-5p
- hsa-miR-3662
- hsa-miR-3689d
- hsa-miR-379-5p
- hsa-miR-3927-3p
- hsa-miR-423-5p
- hsa-miR-424-3p
- hsa-miR-4327
- hsa-miR-4458
- hsa-miR-4500
- hsa-miR-4524a-3p
- hsa-miR-4524b-3p
- hsa-miR-4712-3p
- hsa-miR-4802-5p
- hsa-miR-548c-3p
- hsa-miR-577
- hsa-miR-6085
- hsa-miR-6124
- hsa-miR-6134
- hsa-miR-636
- hsa-miR-6515-3p
- hsa-miR-6813-5p
- hsa-miR-6831-5p
- hsa-miR-6851-5p
- hsa-miR-7854-3p
- hsa-miR-877-3p
- hsa-miR-98-5p
